GAS6
Homo sapiens, miEAA, miRTarBase mature

microRNAs (9):
- hsa-miR-874-5p
- hsa-miR-3691-3p
- hsa-miR-6847-5p
- hsa-miR-1304-3p
- hsa-miR-5008-5p
- hsa-miR-1285-5p
- hsa-miR-5699-5p
- hsa-miR-124-3p
- hsa-miR-4257
